Organism: Homo sapiens
Source: Harmonizome dataset HMDB Metabolites of Enzymes
Set type: metabolite
Association: protein-metabolite associations by manual literature curation
Measurement: association by literature curation

Genes (80):
- PIGZ (phosphatidylinositol glycan anchor biosynthesis class Z (Gwada blood group))
- ATP11A (ATPase phospholipid transporting 11A)
- PLCB3 (phospholipase C beta 3)
- ATP8B4 (ATPase phospholipid transporting 8B4 (putative))
- PREX1 (phosphatidylinositol-3,4,5-trisphosphate dependent Rac exchange factor 1)
- PLEKHA8 (pleckstrin homology domain containing A8)
- PITPNM3 (PITPNM family member 3)
- ATP8A1 (ATPase phospholipid transporting 8A1)
- PIGL (phosphatidylinositol glycan anchor biosynthesis class L)
- PIK3CG (phosphatidylinositol-4,5-bisphosphate 3-kinase catalytic subunit gamma)
- PLCG1 (phospholipase C gamma 1)
- PTDSS1 (phosphatidylserine synthase 1)
- PLCH1 (phospholipase C eta 1)
- PLCB4 (phospholipase C beta 4)
- PIGB (phosphatidylinositol glycan anchor biosynthesis class B)
- PLTP (phospholipid transfer protein)
- PLA1A (phospholipase A1 member A)
- INPP5D (inositol polyphosphate-5-phosphatase D)
- PIK3CB (phosphatidylinositol-4,5-bisphosphate 3-kinase catalytic subunit beta)
- PIGX (phosphatidylinositol glycan anchor biosynthesis class X)
- INPPL1 (inositol polyphosphate phosphatase like 1)
- PLSCR1 (phospholipid scramblase 1)
- ATP8B3 (ATPase phospholipid transporting 8B3)
- CAVIN2 (caveolae associated protein 2)
- PLCG2 (phospholipase C gamma 2)
- PIK3CD (phosphatidylinositol-4,5-bisphosphate 3-kinase catalytic subunit delta)
- ATP8B2 (ATPase phospholipid transporting 8B2)
- PLCD1 (phospholipase C delta 1)
- PLCZ1 (phospholipase C zeta 1)
- ATP8B1 (ATPase phospholipid transporting 8B1)
- ATP10D (ATPase phospholipid transporting 10D (putative))
- PIGQ (phosphatidylinositol glycan anchor biosynthesis class Q)
- PLSCR4 (phospholipid scramblase 4)
- PIGY (phosphatidylinositol glycan anchor biosynthesis class Y)
- ACAP1 (ArfGAP with coiled-coil, ankyrin repeat and PH domains 1)
- PITPNA (phosphatidylinositol transfer protein alpha)
- PIK3CA (phosphatidylinositol-4,5-bisphosphate 3-kinase catalytic subunit alpha)
- PLCB1 (phospholipase C beta 1)
- PITPNC1 (phosphatidylinositol transfer protein cytoplasmic 1)
- PTDSS2 (phosphatidylserine synthase 2)
- ATP8A2 (ATPase phospholipid transporting 8A2)
- PIGO (phosphatidylinositol glycan anchor biosynthesis class O)
- PIGW (phosphatidylinositol glycan anchor biosynthesis class W)
- PIGM (phosphatidylinositol glycan anchor biosynthesis class M)
- PIGG (phosphatidylinositol glycan anchor biosynthesis class G (EMM blood group))
- PIP4P1 (phosphatidylinositol-4,5-bisphosphate 4-phosphatase 1)
- PLCH2 (phospholipase C eta 2)
- PLSCR3 (phospholipid scramblase 3)
- PIGU (phosphatidylinositol glycan anchor biosynthesis class U)
- PLCB2 (phospholipase C beta 2)
- TPTE2 (transmembrane phosphoinositide 3-phosphatase and tensin homolog 2)
- PIGV (phosphatidylinositol glycan anchor biosynthesis class V)
- ATP10A (ATPase phospholipid transporting 10A (putative))
- PLCD4 (phospholipase C delta 4)
- PIGT (phosphatidylinositol glycan anchor biosynthesis class T)
- PLCE1 (phospholipase C epsilon 1)
- PIGN (phosphatidylinositol glycan anchor biosynthesis class N)
- ATP11C (ATPase phospholipid transporting 11C (ATP11C blood group))
- ATP10B (ATPase phospholipid transporting 10B (putative))
- PLCXD2 (phosphatidylinositol specific phospholipase C X domain containing 2)
- PIGA (phosphatidylinositol glycan anchor biosynthesis class A)
- PLSCR5 (phospholipid scramblase family member 5)
- PLCXD1 (phosphatidylinositol specific phospholipase C X domain containing 1)
- PITPNM1 (phosphatidylinositol transfer protein membrane associated 1)
- PIGF (phosphatidylinositol glycan anchor biosynthesis class F)
- PIGC (phosphatidylinositol glycan anchor biosynthesis class C)
- PIK3C3 (phosphatidylinositol 3-kinase catalytic subunit type 3)
- PISD (phosphatidylserine decarboxylase)
- PLCXD3 (phosphatidylinositol specific phospholipase C X domain containing 3)
- ATP9A (ATPase phospholipid transporting 9A)
- ATP11B (ATPase phospholipid transporting 11B (putative))
- PITPNM2 (phosphatidylinositol transfer protein membrane associated 2)
- PIP4P2 (phosphatidylinositol-4,5-bisphosphate 4-phosphatase 2)
- PITPNB (phosphatidylinositol transfer protein beta)
- PLCD3 (phospholipase C delta 3)
- PLSCR2 (phospholipid scramblase 2)
- ASAP1 (ArfGAP with SH3 domain, ankyrin repeat and PH domain 1)
- PIGH (phosphatidylinositol glycan anchor biosynthesis class H)
- PTEN (phosphatase and tensin homolog)
- PIGS (phosphatidylinositol glycan anchor biosynthesis class S)

Gene list: PIP2(16:1(9Z)/16:1(9Z))
Link: http://www.hmdb.ca/metabolites/HMDB10052
